Relations of Homo sapiens WDR7 in curated interaction databases, through Pathway Commons

WDR7 interacts with ARF3 (BioGRID) [PMID 35844135]; ATG9A (BioGRID) [PMID 34369648]; ATP6V1B1 (IntAct/BioGRID) [PMID 26186194, 28514442, 33961781]; ATP6V1B2 (BioGRID) [PMID 33961781, 35271311]; ATP6V1E1 (BioGRID) [PMID 35271311]; ATP6V1F (BioGRID) [PMID 35271311]; ATP6V1G1 (BioGRID) [PMID 33961781, 35271311]; ATP6V1G2 (BioGRID) [PMID 33961781]; ATP6V1H (BioGRID) [PMID 35271311]; BNIP1 (BioGRID) [PMID 33961781]; BRD1 (IntAct) [PMID 27142060]; CCNF (BioGRID) [PMID 36114006]; CXADR (BioGRID) [PMID 34079125]; DDOST (BioGRID) [PMID 35271311]; DENND6A (BioGRID) [PMID 34079125]; DMXL1 (BioGRID) [PMID 35271311]; DMXL2 (BioGRID) [PMID 12786944, 35271311]; EGLN3 (BioGRID) [PMID 26972000]; FRMD6 (BioGRID) [PMID 25416956]; INS (BioGRID) [PMID 32457219]; LAMP2 (BioGRID) [PMID 34079125]; LAMTOR1 (BioGRID) [PMID 34079125]; MAPT (IntAct) [PMID 35063084]; MYC (BioGRID) [PMID 35013218]; NHLRC2 (BioGRID) [PMID 30397336].
WDR7 interacts with NTRK1 (BioGRID) [PMID 25921289]; OST4 (BioGRID) [PMID 35271311]; PLEKHA4 (BioGRID) [PMID 31091453]; RAB11A (BioGRID) [PMID 34079125]; RAB35 (BioGRID) [PMID 34079125]; RAB3B (BioGRID) [PMID 34079125]; RAB3GAP1 (BioGRID/HPRD) [PMID 12786944]; RAB4A (BioGRID) [PMID 34079125]; RAB5A (BioGRID) [PMID 34079125]; RAB5C (BioGRID) [PMID 34079125]; RAB7A (BioGRID) [PMID 34432599]; RAB9A (BioGRID) [PMID 34079125]; RHOQ (BioGRID) [PMID 31871319]; ROGDI (IntAct/BioGRID) [PMID 26186194, 28514442, 33961781, 35271311]; RPN1 (BioGRID) [PMID 35271311]; RYBP (IntAct) [PMID 34316702]; SFPQ (IntAct/BioGRID) [PMID 30021884]; STX6 (BioGRID) [PMID 34079125]; STX7 (BioGRID) [PMID 34079125]; TGOLN2 (IntAct/BioGRID) [PMID 29568061]; TMT1A (BioGRID) [PMID 34079125]; TRIM67 (BioGRID) [PMID 36215168]; UGGT2 (BioGRID) [PMID 33961781]; VIRMA (BioGRID) [PMID 29507755]; ZNRD2 (BioGRID) [PMID 33961781].